Relations of Homo sapiens TCEANC in curated interaction databases, through Pathway Commons

TCEANC interacts with ADARB1 (IntAct/BioGRID) [PMID 32296183]; AKAP9 (IntAct/BioGRID) [PMID 32296183]; ANAPC11 (IntAct/BioGRID) [PMID 32296183]; APP (BioGRID) [PMID 21244100, 21832049]; ATXN1 (IntAct/BioGRID) [PMID 16713569, 32814053]; AXIN2 (IntAct/BioGRID) [PMID 32296183]; BICD2 (IntAct/BioGRID) [PMID 32296183]; BRCA1 (BioGRID) [PMID 25184681]; C1QTNF2 (IntAct/BioGRID) [PMID 32296183]; C8orf34 (BioGRID) [PMID 32296183]; CARD9 (IntAct/BioGRID) [PMID 25416956, 32296183]; CBY2 (IntAct/BioGRID) [PMID 25416956, 32296183]; CCDC102B (IntAct/BioGRID) [PMID 32296183]; CCDC138 (IntAct/BioGRID) [PMID 32296183]; CCDC33 (BioGRID) [PMID 32296183]; CCDC85B (BioGRID) [PMID 16189514]; CCNC (IntAct/BioGRID) [PMID 32296183]; CDR2L (IntAct/BioGRID) [PMID 32296183]; CEP70 (IntAct/BioGRID) [PMID 32296183]; CEP76 (IntAct/BioGRID) [PMID 32296183]; CIT (BioGRID) [PMID 31586073]; CRACR2B (IntAct/BioGRID) [PMID 25416956, 32296183]; CREB3L3 (IntAct/BioGRID) [PMID 32296183]; CSRNP1 (IntAct/BioGRID) [PMID 25416956, 32296183]; CTAG1A (IntAct/BioGRID) [PMID 32296183].
TCEANC interacts with CTAG1B (IntAct/BioGRID) [PMID 32296183]; CYSRT1 (IntAct/BioGRID) [PMID 32296183]; DAB1 (IntAct/BioGRID) [PMID 25416956]; DISC1 (IntAct/BioGRID) [PMID 32296183]; DMAP1 (IntAct/BioGRID) [PMID 32296183]; DMC1 (IntAct) [PMID 31515488]; DTX3 (IntAct/BioGRID) [PMID 32296183]; DVL3 (IntAct/BioGRID) [PMID 32296183]; DYNLT1 (IntAct/BioGRID) [PMID 32296183]; EVI5 (IntAct/BioGRID) [PMID 32296183]; FAM217B (IntAct/BioGRID) [PMID 32296183]; FAM9B (IntAct/BioGRID) [PMID 25416956]; FANCG (IntAct/BioGRID) [PMID 32296183]; FBXO25 (BioGRID) [PMID 23940030]; FCHO1 (IntAct/BioGRID) [PMID 32296183]; FSBP (IntAct/BioGRID) [PMID 16189514, 25416956]; FSD2 (IntAct/BioGRID) [PMID 25416956]; GOLGA2 (IntAct/BioGRID) [PMID 25416956, 32296183]; GOLGA6L9 (IntAct/BioGRID) [PMID 32296183]; HES7 (IntAct/BioGRID) [PMID 32296183]; HIP1 (IntAct/BioGRID) [PMID 32296183]; HMBOX1 (IntAct/BioGRID) [PMID 25416956]; HMGCS1 (BioGRID) [PMID 19953087]; HOMEZ (BioGRID) [PMID 32296183]; HOOK2 (IntAct/BioGRID) [PMID 32296183].
TCEANC interacts with IGF1 (IntAct/BioGRID) [PMID 32296183]; IKBKG (IntAct/BioGRID) [PMID 20098747]; IKZF2 (IntAct/BioGRID) [PMID 32296183]; IKZF3 (IntAct/BioGRID) [PMID 32296183]; KATNBL1 (IntAct/BioGRID) [PMID 32296183]; KCTD6 (IntAct/BioGRID) [PMID 32296183]; KCTD7 (IntAct/BioGRID) [PMID 32296183]; KIAA1958 (IntAct/BioGRID) [PMID 32296183]; KIF16B (IntAct/BioGRID) [PMID 32296183]; KIF20A (BioGRID) [PMID 31586073]; KIFC3 (IntAct/BioGRID) [PMID 25416956]; KLHL12 (IntAct/BioGRID) [PMID 32296183]; KRT31 (IntAct/BioGRID) [PMID 32296183]; KRT35 (IntAct/BioGRID) [PMID 32296183]; KRT40 (IntAct/BioGRID) [PMID 32296183]; KRTAP1-1 (IntAct/BioGRID) [PMID 32296183]; KRTAP10-7 (IntAct/BioGRID) [PMID 25416956]; KRTAP10-8 (IntAct/BioGRID) [PMID 32296183]; KRTAP12-3 (IntAct/BioGRID) [PMID 32296183]; KRTAP4-2 (IntAct/BioGRID) [PMID 25416956]; KRTAP5-9 (IntAct/BioGRID) [PMID 25416956, 32296183]; L3MBTL3 (IntAct/BioGRID) [PMID 32296183]; LDOC1 (IntAct/BioGRID) [PMID 32296183]; LHX2 (IntAct/BioGRID) [PMID 32296183]; LHX3 (IntAct/BioGRID) [PMID 32296183].
TCEANC interacts with LIN7B (IntAct/BioGRID) [PMID 32296183]; LMNA (BioGRID) [PMID 24623722]; LSM14B (IntAct/BioGRID) [PMID 32296183]; LURAP1 (BioGRID) [PMID 16189514]; MAGEA11 (BioGRID) [PMID 16189514]; MCC (IntAct/BioGRID) [PMID 32296183]; MCIDAS (IntAct/BioGRID) [PMID 32296183]; MDFI (IntAct/BioGRID) [PMID 32296183]; MEOX1 (IntAct/BioGRID) [PMID 25416956]; MEOX2 (BioGRID) [PMID 32296183]; MID1 (IntAct/BioGRID) [PMID 25416956]; MID2 (IntAct/BioGRID) [PMID 32296183]; MTUS2 (IntAct/BioGRID) [PMID 32296183]; MYF5 (IntAct/BioGRID) [PMID 32296183]; MYLIP (IntAct/BioGRID) [PMID 32296183]; NAB2 (IntAct/BioGRID) [PMID 25416956, 32296183]; NECAB1 (IntAct/BioGRID) [PMID 32296183]; NEDD4 (BioGRID) [PMID 19953087]; NINL (BioGRID) [PMID 16189514]; OBI1 (IntAct/BioGRID) [PMID 21516116, 25416956, 32296183]; OOEP (IntAct/BioGRID) [PMID 32296183]; OSBPL3 (IntAct/BioGRID) [PMID 32296183]; PICK1 (IntAct/BioGRID) [PMID 32296183]; PLEKHF2 (IntAct/BioGRID) [PMID 32296183]; PNMA1 (IntAct/BioGRID) [PMID 25416956, 32296183].
TCEANC interacts with PNMA5 (IntAct/BioGRID) [PMID 32296183]; PXN (IntAct/BioGRID) [PMID 32296183]; RAD54B (BioGRID) [PMID 16189514, 25416956]; RNF41 (IntAct/BioGRID) [PMID 32296183]; RUBCN (IntAct/BioGRID) [PMID 32296183]; SIPA1L2 (IntAct/BioGRID) [PMID 32296183]; SORBS3 (IntAct/BioGRID) [PMID 32296183]; SSNA1 (IntAct/BioGRID) [PMID 25416956, 32296183]; STRN3 (IntAct/BioGRID) [PMID 32296183]; STX1A (IntAct/BioGRID) [PMID 32296183]; STX4 (IntAct/BioGRID) [PMID 32296183]; TARBP2 (IntAct/BioGRID) [PMID 25416956, 32296183]; TCP10L (IntAct/BioGRID) [PMID 32296183]; THAP1 (IntAct/BioGRID) [PMID 32296183]; TLE5 (IntAct/BioGRID) [PMID 32296183]; TMCO2 (IntAct/BioGRID) [PMID 32296183]; TNIP1 (IntAct/BioGRID) [PMID 32296183]; TNIP3 (IntAct/BioGRID) [PMID 32296183]; TRAF2 (IntAct/BioGRID) [PMID 16189514, 32296183]; TRIM23 (IntAct/BioGRID) [PMID 32296183]; TRIM27 (IntAct/BioGRID) [PMID 32296183]; TRIM32 (IntAct/BioGRID) [PMID 32296183]; TRIM35 (IntAct/BioGRID) [PMID 32296183]; TRIM37 (IntAct/BioGRID) [PMID 32296183]; TRIM41 (IntAct/BioGRID) [PMID 32296183].
TCEANC interacts with TRIM54 (IntAct/BioGRID) [PMID 32296183]; UBXN11 (IntAct/BioGRID) [PMID 32296183]; USH1G (IntAct/BioGRID) [PMID 32296183]; USHBP1 (IntAct/BioGRID) [PMID 32296183]; VAC14 (IntAct/BioGRID) [PMID 25416956, 32296183]; VBP1 (IntAct/BioGRID) [PMID 32296183]; VPS52 (IntAct/BioGRID) [PMID 25416956, 32296183]; YWHAE (BioGRID) [PMID 16260042]; ZBTB14 (IntAct/BioGRID) [PMID 25416956, 32296183]; ZBTB39 (IntAct/BioGRID) [PMID 32296183]; ZBTB9 (IntAct/BioGRID) [PMID 32296183]; ZFYVE26 (IntAct/BioGRID) [PMID 32296183]; ZKSCAN7 (IntAct/BioGRID) [PMID 16189514, 20211142, 32296183]; ZNF276 (IntAct/BioGRID) [PMID 32296183]; ZNF655 (IntAct/BioGRID) [PMID 32296183]; ZNF670 (IntAct/BioGRID) [PMID 32296183]; ZNF688 (IntAct/BioGRID) [PMID 32296183]; ZNF785 (BioGRID) [PMID 32296183]; ZNF837 (IntAct/BioGRID) [PMID 32296183]; ZRANB1 (IntAct/BioGRID) [PMID 32296183].